Organism: Mus musculus
Source: miEAA, GO Annotations indirect mature

microRNAs (3):
mmu-miR-466i-3p, mmu-miR-494-3p, mmu-miR-504-5p

microRNA set: dolichyl-phosphate beta-D-mannosyltransferase activity (GO:0004582)
